SKNO1
Homo sapiens, Harmonizome dataset Achilles Cell Line Gene Essentiality Profiles

cell line derived from haematopoietic and lymphoid tissue (Cancer Cell Line Encyclopedia)

Set type: cell line
Association: gene-cell line associations by sensitivity of cell line to gene knockdown
Measurement: relative cell proliferation

Increased fitness (386):
RARA, OR4K17, LIN52, ANAPC16, MEF2A, EDA, ZNF281, BCL2L2, STAT3, SPIB, ZNF250, CNGB1, BOK, HYLS1, AHCTF1, LPCAT2, CD84, GATAD1, CNGA1, HECTD1, OR51T1, PPP1R9A, PPFIA2, PHACTR4, PTBP3,
KRT75, PI4KAP1, USP54, RNF141, IL1RN, ZBTB33, ZFP36L2, PHAX, VAPA, ZNF563, QDPR, LYAR, MAP3K13, CYP26A1, UPF1, GCM1, TXNDC15, SLC12A6, NID1, UROD, CLK3, BCL2L11, TMEM130, OPA3, ITGAV,
KCNA1, HUNK, DDX51, KRT8, CDH5, SLC17A7, GOLGA4, TBP, FXN, HES6, RC3H2, TMEM126B, METAP2, XIAP, CHDH, AOC3, ACRBP, UGGT1, SLA2, TCF4, SYT1, CD274, DRP2, KRT5, SON,
BCL2L2-PABPN1, ST3GAL1, FBXO27, FHIT, ZNF626, NMBR, KIR3DS1, FOXM1, CYP27C1, XRN2, LARGE1, RBX1, PCDHA13, GK5, JOSD1, ZNF84, FCGR2B, SCYL3, DIP2A, PMPCA, CRLF3, MIB1, ADAM12, ZNF107, PSMD12,
EIF3I, PSMB7, ZNF781, ZNF436, SCAF11, PVR, ATP6V0D2, NINJ2, PKN1, RGSL1, TSLP, PPP3CB, INTS3, PLIN3, MYNN, TSN, KIF1C, FOXH1, TCL1A, DKC1, CDAN1, DLD, PCDHGA11, NPR2, EHHADH,
ZNF334, SLCO1B1, TRIP4, SLC45A2, ZNF738, ACBD3, FZD4, ARHGEF2, LARS1, EIF2B4, DHRS4, SLC4A9, USP30, NDUFAF1, CTCF, SET, CDC40, CD59, SLC36A1, TOM1, GYS1, PCDHGA2, APLP1, SPRYD7, SPINK1,
AUP1, KLF15, FANCD2, PDE6A, TM9SF2, SCD, SLAMF1, FBXO3, PCDHA4, FGF8, DBH, SREBF2, KCNE1, TRUB2, MMP23A, PCDHA2, PISD, PRDM2, CASP8AP2, KRT6B, CIB4, KIF20A, ZNF555, PIR-FIGF, SLC30A8,
MDH1, MED26, PLCB2, DCHS1, P2RX7, RNF217, TBC1D9B, IRF1, LILRB1, IFNAR1, HAUS1, MMP23B, CRELD1, DHRS4L1, CHRNB1, DDX17, RAB20, PLAU, GLYR1, CAP1, PDCD4, SMAD5, KCNK4, GAD2, DHRS4L2,
PECAM1, HIBCH, GRM6, AADAT, ZNF813, SP4, ALDH2, APOH, PKD2, SLC2A11, STX6, CPQ, EGLN2, KRT6C, SNTB1, DDX46, AGAP6, MC5R, CETN3, HIPK4, ERCC6, CLEC7A, NAA20, IKZF5, MSANTD2,
PCDHA10, GUCY1A2, EFEMP2, USP18, ZFP36L1, GK, ATP5MF-PTCD1, AHCYL2, IFNK, NTAN1, SLC5A9, PPARD, EGR2, NCBP1, RHOT1, ACTR3, ZNF77, GABRQ, ADAMTS16, USP2, ASRGL1, SIRPA, RAX, PRP4K, QRSL1,
ZNF174, NUMB, SAG, RAB11FIP4, PLEKHA5, ZNFX1, GNAQ, BPTF, ATF7IP2, MYCBP2, SF3B3, DMBX1, JMJD6, PDE7A, SEPHS1, BGLAP, NXF1, CFLAR, RBPJ, M6PR, FBXO11, CPSF3, BTNL3, ARL3, RPA2,
STK3, FOXA1, IDS, PPFIA1, VPS13D, ZNF439, PIR, NEK11, MMP27, MNAT1, ZNF655, SEC23A, PI4KAP2, BRCA1, TNFAIP8L2-SCNM1, GPR32, ICOS, RFC4, MOB4, PARP1, LMBR1, SHBG, EPC1, GLUL, SLC16A7,
ZNF430, SLC12A5, PHACTR3, RAD17, SRBD1, STK38L, EXOSC1, HOXC11, SAMD4B, PUF60, SPNS1, GPS1, CSAD, FBXW4P1, OR52L1, CD81, ADAMTS3, PBX2, PSMD8, DARS1, AXL, IFT54, ADAMTS10, SNRPE, STRADA,
PNPLA8, MDM4, CACNA2D1, OLFML2B, SSX3, SLC35E1, HSPE1-MOB4, TRMT1, TFB2M, VN1R1, HOXC8, NFKBIB, ZNF417, PRG2, LTK, SLAMF7, FCGR2A, NTSR2, BLOC1S1, SLC4A5, EFCAB3, TAS2R14, NAT8, CAPN12, SLC28A2,
CHRM4, GCLM, NCR1, ARSF, STRN, ADPRH, NR0B2, LIMS1, AKAP10, MCM3, JDP2, SACS, GDF11, CAMK4, WNT4, GPR135, SLC14A2, KLF5, MRC2, PSMC5, RNF144B, ZNF79, CALCR, ECD, BIRC5,
ZNF124, ZNF160, LOC652119, PRPF6, CALB1, KRT24, S1PR3, UGDH, TRIM54, PSMB2, PHB1

Decreased fitness (323):
CCND2 CDC7 ABCC8 BMP8A IMPACT ARHGEF15 CRP TGFBR1 USP13 PLPPR1 HBD TPSG1 FREM1 PAX4 NFKBIA TPCN2 ACSL4 CHRNG CHI3L1 P2RY13 DCHS2 ADAMTSL4 KDM4A ARL1 SLITRK5
IL18R1 IL22 BBX TRPM5 ECH1 ENTPD5 GTF3C3 KDM5D ARHGEF12 ZNF689 FH DNAJC16 MXI1 PLOD2 ZNF624 H2BC11 MS4A6A NLK HSD11B1L PLA2G3 KHDRBS2 STEAP3 CRADD KCTD10 TSSK3
BCL9L L3MBTL1 NUP58 HS3ST5 ZP3 PSKH2 APOBEC3H KRT23 PTCH1 RB1 TRIM62 COTL1 KRTAP5-2 CDK19 PCDH11Y TUSC2 SYT10 SCNN1G UBE2J2 ACP6 KCNIP4 INHBB LSAMP GCLC TUBB8
SLC35H1 RNF24 PRDM12 SP5 FXYD1 UBL3 SEMA5A FOXK1 KCNV1 C19orf48P CBFB SERPINB8 ZNF213 KISS1R RRAGA SLCO2A1 CAB39 ERCC8 TMEM94 SPATS2L NQO1 ONECUT2 WNT1 PKD2L1 NDUFA1
ALDH1A3 NDUFB4 HTR2B CSF1 MAD1L1 LDLRAP1 CPE COX7A1 PECR SIX4 HCFC2 EPHA5 TBX21 BCAT1 SPEN CLCA1 LDHA POLA2 MTA1 TWIST2 VPS13B TPST2 TMEM209 MS4A7 CBX6
TFPI TLE5 FOSB CAMKV GTF2A2 FBXW7 PTGR1 CLNK ACHE TRIP12 PIK3R1 ULBP1 NDUFA2 DMRT3 GHSR OR2AK2 RTRAF AK2 NINJ1 EPHA7 PCDHB14 ZNF248 PLA2G2E GPR65 ZBTB40
MPPED1 MAPRE2 TAAR2 RHBDD3 TAS2R9 CELA2B CCR8 RPS6KL1 DLG2 MCHR1 POU3F4 TNFSF11 TTF2 ZNF845 KLF10 YEATS4 KLK1 ZSCAN20 TERF1 AURKB GJA5 AKIP1 ADAMTS6 UBAC2 EMSY
METTL4 ADCK1 TIGD6 SLC28A3 KLK8 RPS29 BCL2L1 REEP6 AATF TUSC1 ARHGDIB SLC25A23 CBLIF LAMP1 OXCT1 RASGRP3 GUCY1B2 DNASE1L2 CST11 ATP6V0C NEDD4 PIP5K1C AP1S2 DOP1A ATP2C2
SPPL2A ACSL6 PKHD1 GRIN2B RMC1 KLK11 ZFR CPA1 GGT1 UQCRC2 ACTN4 UBE2L3 HSP90B1 MED20 SLC16A5 TIMP3 SEC22C CENPF MAST2 OR7A5 DHH PLCD3 ZNF613 MTMR1 RFX1
FRMPD2 TRIM50 ZNF227 TAF10 SLC29A3 KAT6A MET WNK1 PHKG2 CD7 ELF1 ADA2 RHPN1 STAT5B TFDP3 RNPS1 GGT3P C17orf75 DSG4 CPA2 ZNF701 YPEL2 RNF40 SLC6A4 CEBPD
G3BP1 CBLL2 TCF3 MICAL2 HSD17B11 DGKQ TAS2R1 TASP1 ZKSCAN4 PMVK TNIP1 UBE4B TCEAL1 ACTR3B BCLAF3 AMELX ALG13 OR7G2 OGFR BATF SLC12A2 UQCRQ ZNF560 RNPEP CXCL1
RPS6KA4 MLC1 ZNF525 SMARCA5 KAT2B PRKN MED17 KCNJ6 NDUFV1 TNNC2 ALG10B ERVW-1 C14orf39 RAB9A GALNS PITPNM1 TNPO2 CLSTN2 PER2 SGPL1 RNF149 KIR2DS4 GPR83 CBX2 SLC17A2
NUCKS1 SLC30A9 PTPN7 MDK PTGDS CISH ZNF568 DYRK1B CLTA DNAJC6 INPP5F TMPRSS13 MAP6 GDF15 PNLIPRP1 LENG8 SEC24D NDUFS7 IMPA2 IL18 MFNG GNB1L EFCAB11
